TGF-beta Receptor Signaling Activates SMADs R-HSA-2173789
Homo sapiens, Enrichr library Reactome 2022

Set type: genes taking part in a curated pathway
Resource: https://reactome.org/download-data

Genes (44):
- BAMBI (BMP and activin membrane bound inhibitor)
- CBL (Cbl proto-oncogene)
- FKBP1A (FKBP prolyl isomerase 1A)
- FURIN (furin, paired basic amino acid cleaving enzyme)
- ITGA8 (integrin subunit alpha 8)
- ITGAV (integrin subunit alpha V)
- ITGB1 (integrin subunit beta 1)
- ITGB3 (integrin subunit beta 3)
- ITGB5 (integrin subunit beta 5)
- ITGB6 (integrin subunit beta 6)
- ITGB8 (integrin subunit beta 8)
- LTBP1 (latent transforming growth factor beta binding protein 1)
- LTBP3 (latent transforming growth factor beta binding protein 3)
- LTBP4 (latent transforming growth factor beta binding protein 4)
- MTMR4 (myotubularin related protein 4)
- NEDD4L (NEDD4 like E3 ubiquitin protein ligase)
- NEDD8 (NEDD8 ubiquitin like modifier)
- PMEPA1 (prostate transmembrane protein, androgen induced 1)
- PPP1CA (protein phosphatase 1 catalytic subunit alpha)
- PPP1CB (protein phosphatase 1 catalytic subunit beta)
- PPP1CC (protein phosphatase 1 catalytic subunit gamma)
- PPP1R15A (protein phosphatase 1 regulatory subunit 15A)
- RPS27A (ribosomal protein S27a)
- SMAD2 (SMAD family member 2)
- SMAD3 (SMAD family member 3)
- SMAD4 (SMAD family member 4)
- SMAD7 (SMAD family member 7)
- SMURF1 (SMAD specific E3 ubiquitin protein ligase 1)
- SMURF2 (SMAD specific E3 ubiquitin protein ligase 2)
- SRFBP1 (serum response factor binding protein 1)
- STUB1 (STIP1 homology and U-box containing protein 1)
- TGFB1 (transforming growth factor beta 1)
- TGFB2 (transforming growth factor beta 2)
- TGFB3 (transforming growth factor beta 3)
- TGFBR1 (transforming growth factor beta receptor 1)
- TGFBR2 (transforming growth factor beta receptor 2)
- UBA52 (ubiquitin A-52 residue ribosomal protein fusion product 1)
- UBB (ubiquitin B)
- UBC (ubiquitin C)
- UBE2M (ubiquitin conjugating enzyme E2 M)
- UCHL5 (ubiquitin C-terminal hydrolase L5)
- USP15 (ubiquitin specific peptidase 15)
- XPO1 (exportin 1)
- ZFYVE9 (zinc finger FYVE-type containing 9)
